Organism: Homo sapiens
Source: ChEA3 tissue library, breast
Content: genes co-expressed with the factor in samples of this tissue

Co-expressed genes (300):
OLFM3, GCC1, C1orf56, RP11-728D14.6, MMACHC, RP11-367E12.4, CAPN12, CETN3, IL18BP, HMGN1P20, RPS7P11, NACA4P, NSUN5P2, CLIC2, RPS27A, OR51I2, HMGN1P38, RP11-163E9.1, RPL27A, POLR2E, ATP5MG, ZNF428, PTCD1, PRICKLE4, RPS3,
MTCO2P19, P2RX5-TAX1BP3, GATC, RP11-1037D22.1, DAQB-143M3.10, RP6-166C19.16, RP11-542C16.2, RP11-358N4.5, RP1-197O17.3, AFG3L2P1, RPS27L, ZNF355P, RP11-774G5.1, RPS27P26, MTCO3P27, SLC4A1APP2, SNRPF, TRIM64, AC009969.1, AL596220.1, TBC1D7, LIPT1P1, PGBD4P5, RP11-417J1.3, ATP5MC3,
LSM1P2, CTD-2347I17.1, ATP5MJ, PRMT2, UBTFL8, RP11-241F15.3, SRP14, RP1-215K18.4, DEFB127, AGTR2, MTND4LP12, MRPS18CP6, LRRC75A, CTD-2151A2.3, GTF2IRD1P1, RP4-777O23.3, SLCO6A1, GS1-600G8.4, C15orf61, CTD-2194M22.1, FRA10AC1, PCLAF, RP11-843B15.1, RP11-603J24.9, ZC3H15,
RP3-416J7.1, PTGES3P5, CTA-369K23.1, KCTD10P1, RP11-983G14.2, DEFB105A, MTND3P16, TXNP2, RP11-554L12.2, OR5AC4P, RP11-259P15.4, RP11-25L5.2, PNPT1P2, ARL5AP4, TMEM120A, RP11-313I2.6, MTND4LP25, KRTAP19-9P, RPRM, ZC2HC1B, RP11-134C1.1, ABT1, RPL12P42, RP1-37N7.6, RP11-397E7.2,
RP4-792G4.3, RP11-74D7.1, RP11-397G17.1, GTF3AP5, RP3-491M17.1, RP11-521C20.1, AF228730.8, UBQLN1P1, NOX1, RP11-462B18.3, RP11-626K17.2, RP11-316E14.2, RP11-428G5.6, NF1P1, NUDT17, RSPH9, TSEN34, PWWP2AP1, RP11-91J3.1, TAS2R7, VN1R25P, LSMEM2, PLGLB1, PRPS1P1, RNASEK-C17orf49,
OR11H5P, AC104651.3, RP11-494I9.1, RP11-529J17.3, KRABD5P1, VDAC1P12, UBE2J2, RP11-535E8.2, CLUL1, NUP93, ETFA, MOB4, AC005752.10, ATP4B, MPRIPP1, RPL23AP57, PSMD9, PMS2P7, STAG3L1, RP11-303G3.10, EFCAB5, FMC1, USP26, ZNF419, SNRPD1,
AC005609.2, EEF1AKMT1, TMA7, KRTAP8-2P, RP11-393B14.2, LRRC74B, STAG3L2, RP11-10A7.1, B3GNT4, RP11-356M17.1, RPS14, GHC-1077H7.2, RP11-89C3.2, CTA-85E5.7, HAUS6P2, TECRL, AP1M1, MTND1P19, MIF4GD, PHLDA2, RP11-16E18.1, IAH1, C1D, ATP5F1AP4, RP4-791C19.1,
TTC32, HMGB1, CHCHD3P3, RP11-756P10.7, MXD3, HYPK, ANKRD20A8P, RP3-466I7.1, CASKIN1, MRGPRX2, RP11-600G3.1, CTRL, PGBD4P6, AC009091.1, HDDC3, AB019438.66, TRIM43CP, RPAIN, CTC-232P5.4, RPS24P8, RP11-11L12.2, RP11-173M1.3, UQCC5, PSMC1, EMC3-AS1,
SYNJ2BP-COX16, ATP5F1E, SDAD1P4, PSMC1P10, TRIM59, RPL12P48, NUDT16L2P, RPS4XP5, TBCA, RAD9A, RP11-467L19.11, MS4A13, HMGB1P5, RPL36A, NSUN5, RP11-132E11.4, DEFB133, OR2M2, OR6C71P, OR5BL1P, JTB, RP11-598F17.2, RNASEH2C, CTC-359D24.3, TNPO1P2,
RP11-313I2.10, RIPPLY2, CYP46A1, OR7A17, EPM2AIP1, KLLN, RP11-1021N1.1, RPL36AP53, TRAPPC2L, RP11-36C20.1, BTG4, NECTIN4-AS1, TMEM134, PMFBP1, RAD17P2, VCF2, DRC12, RP11-408E1.1, RP11-178C3.6, IRX1P1, MGMT, PGAM1P11, SYCP1, RP11-438O11.1, OPRM1,
RP11-448K10.1, RP11-474C8.5, AP006294.2, GS1-466O4.2, RP11-362M19.1, RP11-74E24.2, GPR37L1, RP11-866E20.1, RP6-99M1.1, MTCYBP9, THG1L, MEIG1, RP11-566F5.1, CCDC148, RP11-389C8.1, ZNG1B, KCNH5, GSTO2, EFCAB6, SPATA17, SNRPD3, PTPN1, ANKRD18DP, SMIM7, TMEM258,
AP002962.1, CCDC169, MTCO3P39, BARD1, ANKRD20A17P, NF1P2, RP11-434D12.1, RSBN1L, SNRPG, PIGM, TIMM8B, LLPH, AL357140.1, RP11-317M22.1, SPC25, RP11-624D20.1, NPB, ASCL3, TMEM223, FAM217B, CCDC171, TRAV30, RP1-66C13.4, CIBAR2, ARG2

Transcription factor: RHOXF2 (Rhox homeobox family member 2)
